Organism: Homo sapiens
Source: MSigDB 2026.2.Hs, GO biological process

Members (16):
IDI1, HMGCS1, CH25H, LSS, PMVK, HMGCR, MVK, NSDHL, FDPS, MVD, SQLE, FDFT1, MSMO1, LBR, CYP51A1, HSD17B7

Set: GOBP_ZYMOSTEROL_METABOLIC_PROCESS
zymosterol metabolic process
Exact source: GO:0036196
